GO term: endothelin maturation
Species: Homo sapiens
Database: Gene Ontology annotations
Description: The process leading to the attainment of the full functional capacity of endothelin by conversion of Big-endothelin substrate into mature endothelin.
Identifier: GO:0034959
Parent terms: is a peptide hormone processing; part of regulation of systemic arterial blood pressure by endothelin
Aspect: biological process
Evidence codes: IDA direct assay

Genes annotated directly (1):
- ECE1 (endothelin converting enzyme 1): involved in, IDA PMID:7805846
